# negative regulation of neuron apoptotic process (GO:0043524)

Organism: Mus musculus
Source: miEAA, GO Annotations mature

microRNAs (1):
mmu-miR-181c-5p
